bub1-bub3 complex
Sus scrofa, Gene Ontology annotations

Protein complex that associates with the kinetochores.

Identifier: GO:1990298
Parent terms: is a protein-containing complex
Aspect: cellular component
Evidence codes: IBA biological aspect of ancestor

Genes annotated directly (1):
- BUB3 (BUB3 mitotic checkpoint protein): part of, IBA
